TBK1 (TANK binding kinase 1)
Homo sapiens, KEA3, PhosphoNetworks.rawKSI library

Content: substrates found on protein microarrays (PhosphoNetworks)

Substrates (307):
RBM17, UBXN1, EEF1B2, DNMT3A, AK2, TMSB4XP8, NCOA4, NEK3, MIEF1, HHAT, ARID3B, MAPK1, RBM46, XPA, ZNF223, NUP133, LARP7, HCLS1, GPBP1, MRPL43, HSPA2, METTL3, ENO1, ZMYM3, ZNF34,
ZSCAN20, CCNQ, NFATC4, MYEF2, UBE2A, RABL3, GATA3, PDK2, BATF, NEUROD1, PSPC1, ARAP1, SMARCC2, GRPEL1, PRDM10, SFMBT1, ZNF565, TCEAL6, RAB14, FAAP24, ZNF280D, ID4, TBC1D10B, MED15, ACTL6B,
ZCCHC14, BTBD1, MRPS5, TFPT, FOXN3, MRPL18, NNT, CPTP, KCNIP1, LZTFL1, SLC27A2, NCAPG, CRIP2, SERBP1, FUBP1, PGM1, MDM2, SNAPC4, ERCC6L, SNUPN, TIA1, PAXBP1, MRPL2, PRKAR1A, LIG1,
AGGF1, MDM4, COX17, ZNF428, MYF6, CCDC97, NCBP2, MIS18BP1, TAGLN2, GAS7, SAFB2, ACAP2, RNF114, ZBTB4, GLRX2, RBPMS, TSC22D4, P4HB, ZCRB1, TRIR, RSBN1, MRPL53, EXOSC1, ASAP3, RUVBL2,
ZDHHC5, PPP1R13L, VHL, CSAG2, ABI2, SUFU, ZHX3, PCK2, NELFA, SP100, NANOS1, AQP4-AS1, SMUG1, EIF4B, CHAF1B, MYRF, PITX1, IRF6, ZAP70, RAG2, WDR45B, ZC3H7A, SRA1, RXRG, ETS1,
SRSF1, ALDH4A1, POLD4, ANKS1A, ZNF765, XPO1, KCNIP2, HLCS, TRIM26, ZNF397, DNAJB2, RAD23A, LAS1L, RBBP5, NUP35, CSDC2, HSPB1, CBL, GNA12, MAGEB6, KRR1, ZBTB44, DAXX, STUB1, GPBP1L1,
BAX, CENPS, NOC2L, YEATS4, NSUN3, RUNX1T1, HIRIP3, RBM38, ZCCHC8, FDXR, SARNP, SUMO4, ZNF221, MRPL10, SARS1, TRIM24, FIP1L1, EZH1, GMEB1, PHAX, PRKAG3, SMAP2, PQBP1, ABRACL, PPP2R5C,
CTBP1, EP400, CHGB, EPHA3, ASAP2, ZNF414, RNASEH2C, E2F7, POP7, MRE11, MEIS2, NMRAL1, LZTS3, SMPX, BCL2, SSX4, CCDC25, HNRNPUL1, SSBP3, DOK1, C19orf25, MEF2B, MEF2A, ZYX, XRCC4,
HNRNPK, TDP2, NUDCD3, EIF4A3, PLK1, SSX3, STKLD1, ASPSCR1, KHDRBS2, TBX20, ATF6, CERK, PPIE, SNRNP70, DIABLO, NIPBL, SSX2, ZNF784, KHDRBS3, ETV7, CSRP1, TOE1, SNRPE, DHX29, SPAG7,
PPP1R8, RBM12, NAP1L1, EXOSC7, TIMM8A, TOX, SSBP4, NRIP2, TERF2IP, BFAR, RCHY1, PHF1, TRIP10, KLHDC4, UTP18, KHDC4, R3HDM2, CRY1, MEIS3, LRRFIP1, KDM5D, PKNOX2, CFL2, SRXN1, CTTN,
IRF5, TEAD3, IRAK3, TPI1, XRCC1, SMC3, TOR1A, SRRM3, EIF4H, HADHB, KCNIP4, RBFOX2, ZHX1, MTA1, SND1, TFAP2C, CBFA2T3, MTCP1, CC2D1A, QKI, PAGE4, ZBTB18, EIF4A2, NUCLEOLIN, PTTG1,
ILRUN, COX6C, MATR3, THUMPD1, YWHAH, MLX, ASCC1, PGAM2, IRF3, DDX25, TRMO, LMX1B, CSRP3, NDUFB4, CBX1, YWHAE, TRIM28, UBE2K, RBM42, ARID3A, NFIX, ZNF410, CIAO1, CSDE1, NUP62,
SLC4A1AP, NRIP3, RPA2, RIPK3, HDAC3, GEMIN7, NPM1
